# NKX2-1 (NK2 homeobox 1)

Organism: Homo sapiens
Source: ChEA3 tissue library, brain
Content: genes co-expressed with the factor in samples of this tissue

Co-expressed genes (300):
CTD-3187F8.12, KRTAP13-2, OR5S1P, RP11-432M8.12, OR51A3P, XKR3, AL672296.1, SNRPEP10, NKAIN1P1, GPR78, REXO1L6P, ELOA2, SFTA3, ELOA3BP, RP11-841C19.1, IQCF3, DDAH1, CRYZL1, DLX2, U2SURP, REEP3, RP11-639E23.1, IL2RA, GAPDHP52, RP11-330C7.3,
RND3, DUSP6, TDRD1, ARL6IP1P3, TFEC, CYTL1, PDLIM5, SOX11, PA2G4P1, RP11-104C4.2, RP11-419C19.3, OR7A15P, CCER1, RP11-235G24.2, DLX5, MARCKS, AK3P4, RPL6P5, CRACR2A, RP11-468N14.11, RP11-624D20.1, DNAJC3, LHX8, KLRF1, KIR2DL4,
PDS5B, TRA2A, RP13-346H10.2, OTX2, RANP7, DPPA5P2, RP1-128O3.5, REG3G, RP11-434J24.2, CDC42SE2, CTD-2015B23.2, CYP4F11, TRIM33, MSANTD4, RP11-345F18.1, HSPE1P13, RP1-232L24.4, JAM2, VPS25, LTV1P1, SRSF6, OR8G1, C6orf132, PHACTR1, FAM106C,
MRPL32P1, ATP5PBP2, NHSL1, ETV4, GGT6, ABCC13, IL12B, JKAMP, ANKRD13C, RP11-1018J11.1, MBIP, MAPK1IP1L, RP3-449O17.1, MDS2, CNOT9, CIROZ, PRH1, CAPZA1, WTAP, EHD4, NFE2L3P1, SEC22B, CLLU1, SAT1, PTP4A1P6,
NPNT, WDR35, ABCC9, TIMM17A, LCLAT1, ARL6IP1P2, CAVIN4, GALNS, CA12, ATP6V1G1P7, SH2D3A, FGF10, ZIK1P1, RP11-586K12.13, RP1-168P16.3, RP11-447H19.2, PON2, TPK1, NECTIN3, RPL21P28, GOSR1, IL18, CTD-2521M24.10, CXXC4, RPS23P10,
NECAP1P2, MARCHF6, GSTO2, SP2, CRH, CDH6, DHDDS, MCOLN2, ZNF292, LTBP1, RP11-10O17.1, HYAL3, MAGEL2, RP11-613M5.2, AC016142.1, AC104981.1, AL133335.1, TIAL1, PON3, SACK1H, SPRY1, UPF3B, RP11-44N12.4, HACL2, CDKL1,
NCOA3, SERPINB10, HMGB1P44, SLC30A2, PPP1CB, AC109486.1, RUFY3, AC109829.2, PCMTD1, LL22NC03-22A12.12, LSM12, MYEOV, NATD1, TAC4, OR5D16, OR5BB1P, SLFN12, PATE4, H4C15, ING1, ZC3H4, CLEC4C, EEF1A1P11, SEC14L6, RP11-460G11.2,
UGT2B15, HHAT, RIOX1, IAH1, REV3L, CEP95, LMO1, WT1, TBC1D23, AL137860.1, GTSF1, PLSCR2, PRDM14, ADGRG6, SFN, AL365202.1, GABRE, IGLV2-23, FEZF1, RP11-51C14.1, KLRD1, GPRC5A, H2BW2, AMD1P4, PAFAH1B2,
RP11-805L22.2, ANKLE1, PTEN, SCEL, GALNTL5, RP11-307A17.2, RP11-77K12.7, C14orf39, NUP214, GNPDA1, RP11-454P7.3, SNRPCP2, ACTR3C, LECT2, SSX2B, SLITRK2, ARHGAP15, NKX2-8, CR848007.5, DAAM1, SHH, MON2, AC066615.1, ACVR2A, THRAP3,
CASP14, FAM106A, IDO2, PIH1D2, C11orf42, FER1L4, PRDM1, TSC22D2, SRP9P1, FTLP6, HBBP1, AC007163.1, ZNF662, SCART1, PTGIR, FAM76A, C19orf33, DPYSL2, RP11-275F13.3, TRIM26, AC055733.1, OCIAD2, KRT8P18, RP11-928F19.3, CA5B,
LAMB3, KIAA2012, C1orf56, IGDCC4, RFTN1P1, ZNF670-ZNF695, SH3BP2, NPM1P29, FAUP2, CTB-102L5.4, TMEM182, NLRP11, LY9, E2F7, POU2F3, TSPYL6, RP11-507M3.1, AEBP2, NUDT19, XDH, MARCKSL1P2, RNF133, RNF223, GLIPR1L1, ZNF57,
BHLHA9, CALM2, PRSS55, GADL1, VTI1BP3, MORF4L1, ACSF3, CNMD, GATA4, CNTN6, ARF6, AC098592.7, OR56B2, AC004899.3, SSR1, VGLL3, EFCAB13, PCMTD1P1, SON, CD180, AC093106.6, RP11-500M8.7, DCDC2, TMEM184A, IGKV2D-28
